TET2 (tet methylcytosine dioxygenase 2)
Homo sapiens, TransmiR v3, ChIP-seq

Level 1: binding at a predicted promoter (270):
hsa-let-7a-3 hsa-let-7b hsa-let-7c hsa-let-7f-2 hsa-mir-101-1 hsa-mir-10392 hsa-mir-10393 hsa-mir-10396a hsa-mir-10396b hsa-mir-10399 hsa-mir-10400 hsa-mir-10401 hsa-mir-10527 hsa-mir-106b hsa-mir-10a hsa-mir-1183 hsa-mir-1184-1 hsa-mir-1202 hsa-mir-12117 hsa-mir-12122 hsa-mir-12124 hsa-mir-12125 hsa-mir-12132 hsa-mir-12136 hsa-mir-1225
hsa-mir-1231 hsa-mir-1243 hsa-mir-1255b-2 hsa-mir-125b-2 hsa-mir-1260b hsa-mir-1266 hsa-mir-1270 hsa-mir-1284 hsa-mir-1295b hsa-mir-1297 hsa-mir-1302-10 hsa-mir-1302-2 hsa-mir-1302-3 hsa-mir-1305 hsa-mir-139 hsa-mir-1469 hsa-mir-146b hsa-mir-153-2 hsa-mir-1537 hsa-mir-181a-1 hsa-mir-181b-1 hsa-mir-1843 hsa-mir-187 hsa-mir-1908 hsa-mir-1910
hsa-mir-1913 hsa-mir-196a-2 hsa-mir-203b hsa-mir-204 hsa-mir-2052 hsa-mir-2110 hsa-mir-2114 hsa-mir-23a hsa-mir-23b hsa-mir-24-1 hsa-mir-24-2 hsa-mir-2467 hsa-mir-25 hsa-mir-2681 hsa-mir-27a hsa-mir-27b hsa-mir-3059 hsa-mir-3117 hsa-mir-3128 hsa-mir-3133 hsa-mir-3150a hsa-mir-3150b hsa-mir-3155b hsa-mir-3159 hsa-mir-3166
hsa-mir-3167 hsa-mir-3168 hsa-mir-3174 hsa-mir-3180-1 hsa-mir-3180-2 hsa-mir-3180-3 hsa-mir-3180-4 hsa-mir-3180-5 hsa-mir-3182 hsa-mir-3188 hsa-mir-3193 hsa-mir-3194 hsa-mir-3200 hsa-mir-320b-1 hsa-mir-330 hsa-mir-339 hsa-mir-33b hsa-mir-342 hsa-mir-3614 hsa-mir-3619 hsa-mir-3621 hsa-mir-3622b hsa-mir-3648-1 hsa-mir-3648-2 hsa-mir-3650
hsa-mir-3652 hsa-mir-3657 hsa-mir-3661 hsa-mir-3671 hsa-mir-3675 hsa-mir-3678 hsa-mir-3679 hsa-mir-3688-2 hsa-mir-378h hsa-mir-383 hsa-mir-3919 hsa-mir-3920 hsa-mir-3921 hsa-mir-3936 hsa-mir-3943 hsa-mir-4253 hsa-mir-4256 hsa-mir-4284 hsa-mir-4292 hsa-mir-4300 hsa-mir-4308 hsa-mir-4325 hsa-mir-4328 hsa-mir-4421 hsa-mir-4427
hsa-mir-4429 hsa-mir-4435-1 hsa-mir-4440 hsa-mir-4441 hsa-mir-4442 hsa-mir-4458 hsa-mir-4471 hsa-mir-4477a hsa-mir-4477b hsa-mir-4486 hsa-mir-4497 hsa-mir-4501 hsa-mir-4505 hsa-mir-4509-1 hsa-mir-4513 hsa-mir-4515 hsa-mir-4530 hsa-mir-4660 hsa-mir-4665 hsa-mir-4666a hsa-mir-4669 hsa-mir-4671 hsa-mir-4677 hsa-mir-4686 hsa-mir-4705
hsa-mir-4708 hsa-mir-4712 hsa-mir-4737 hsa-mir-4741 hsa-mir-4746 hsa-mir-4757 hsa-mir-4761 hsa-mir-4763 hsa-mir-4767 hsa-mir-4790 hsa-mir-4795 hsa-mir-4801 hsa-mir-4802 hsa-mir-4804 hsa-mir-4999 hsa-mir-5002 hsa-mir-5004 hsa-mir-5009 hsa-mir-5087 hsa-mir-5089 hsa-mir-5093 hsa-mir-5094 hsa-mir-5186 hsa-mir-5188 hsa-mir-5191
hsa-mir-5194 hsa-mir-548ar hsa-mir-548as hsa-mir-548c hsa-mir-548e hsa-mir-548h-3 hsa-mir-548o hsa-mir-548v hsa-mir-548z hsa-mir-550b-1 hsa-mir-554 hsa-mir-5581 hsa-mir-5584 hsa-mir-564 hsa-mir-568 hsa-mir-5684 hsa-mir-5688 hsa-mir-5690 hsa-mir-5692a-1 hsa-mir-5693 hsa-mir-5694 hsa-mir-5696 hsa-mir-5700 hsa-mir-5703 hsa-mir-5707
hsa-mir-572 hsa-mir-582 hsa-mir-589 hsa-mir-595 hsa-mir-605 hsa-mir-606 hsa-mir-6068 hsa-mir-6073 hsa-mir-6077 hsa-mir-6081 hsa-mir-6083 hsa-mir-6090 hsa-mir-612 hsa-mir-6129 hsa-mir-615 hsa-mir-617 hsa-mir-618 hsa-mir-629 hsa-mir-640 hsa-mir-642a hsa-mir-646 hsa-mir-649 hsa-mir-6499 hsa-mir-6500 hsa-mir-6511a-2
hsa-mir-6516 hsa-mir-6529 hsa-mir-661 hsa-mir-663b hsa-mir-6721 hsa-mir-6724-1 hsa-mir-6724-2 hsa-mir-6724-3 hsa-mir-6724-4 hsa-mir-6728 hsa-mir-6730 hsa-mir-6751 hsa-mir-6753 hsa-mir-6754 hsa-mir-6755 hsa-mir-6770-2 hsa-mir-6773 hsa-mir-6777 hsa-mir-6780b hsa-mir-6787 hsa-mir-6796 hsa-mir-6815 hsa-mir-6842 hsa-mir-6859-2 hsa-mir-6859-4
hsa-mir-6877 hsa-mir-6883 hsa-mir-6887 hsa-mir-7112 hsa-mir-7973-2 hsa-mir-7978 hsa-mir-8058 hsa-mir-8065 hsa-mir-8078 hsa-mir-8082 hsa-mir-8086 hsa-mir-8089 hsa-mir-9-3 hsa-mir-92b hsa-mir-93 hsa-mir-944 hsa-mir-98 hsa-mir-9898 hsa-mir-9899 hsa-mir-99a

Level 2: binding at a promoter supported by high-throughput data (358):
hsa-mir-4730, hsa-mir-5000, hsa-mir-15a, hsa-mir-34b, hsa-mir-4720, hsa-mir-1322, hsa-mir-877, hsa-mir-3121, hsa-mir-933, hsa-mir-4782, hsa-mir-103a-1, hsa-mir-3613, hsa-mir-4457, hsa-mir-4781, hsa-mir-4723, hsa-mir-653, hsa-mir-3181, hsa-mir-4642, hsa-mir-4738, hsa-mir-4681, hsa-mir-4525, hsa-mir-4315-1, hsa-mir-4696, hsa-mir-3191, hsa-mir-4434,
hsa-mir-5585, hsa-mir-6862-2, hsa-mir-6800, hsa-mir-149, hsa-mir-4644, hsa-mir-641, hsa-mir-1302-4, hsa-mir-1281, hsa-mir-1306, hsa-mir-6823, hsa-mir-6855, hsa-mir-1293, hsa-mir-567, hsa-mir-6859-1, hsa-mir-3162, hsa-mir-148b, hsa-mir-22, hsa-mir-6829, hsa-mir-103a-2, hsa-mir-30d, hsa-mir-3651, hsa-mir-4748, hsa-mir-3682, hsa-mir-5088, hsa-mir-6850,
hsa-mir-769, hsa-mir-491, hsa-mir-3684, hsa-mir-1276, hsa-mir-3138, hsa-mir-3646, hsa-mir-6780a, hsa-mir-4324, hsa-mir-6854, hsa-mir-6511a-1, hsa-mir-603, hsa-let-7a-1, hsa-mir-6828, hsa-mir-6758, hsa-mir-6852, hsa-mir-4503, hsa-mir-585, hsa-mir-4786, hsa-mir-6770-3, hsa-mir-4517, hsa-mir-1203, hsa-mir-10b, hsa-mir-1825, hsa-mir-1278, hsa-mir-601,
hsa-mir-941-3, hsa-mir-1303, hsa-mir-1178, hsa-mir-6869, hsa-mir-6843, hsa-mir-5572, hsa-mir-4657, hsa-mir-6742, hsa-mir-3662, hsa-mir-4482, hsa-mir-4470, hsa-mir-664a, hsa-mir-7853, hsa-mir-4438, hsa-mir-548s, hsa-mir-6871, hsa-mir-6776, hsa-mir-6856, hsa-mir-548o-2, hsa-mir-6719, hsa-mir-6865, hsa-mir-3912, hsa-mir-659, hsa-mir-1289-1, hsa-mir-95,
hsa-let-7d, hsa-mir-6872, hsa-mir-664b, hsa-mir-941-5, hsa-mir-8072, hsa-mir-6801, hsa-mir-4633, hsa-mir-96, hsa-mir-6506, hsa-mir-941-1, hsa-mir-3654, hsa-mir-128-1, hsa-mir-6511b-1, hsa-mir-488, hsa-mir-8076, hsa-mir-6807, hsa-mir-1180, hsa-mir-6761, hsa-mir-16-1, hsa-mir-33a, hsa-mir-600, hsa-mir-548at, hsa-mir-7111, hsa-mir-6831, hsa-mir-1291,
hsa-mir-6133, hsa-mir-3653, hsa-mir-26a-2, hsa-mir-4691, hsa-mir-571, hsa-mir-6764, hsa-mir-3116-1, hsa-mir-630, hsa-mir-558, hsa-mir-6827, hsa-mir-4725, hsa-mir-210, hsa-mir-638, hsa-mir-3935, hsa-mir-5008, hsa-mir-3664, hsa-mir-6797, hsa-mir-4690, hsa-mir-4258, hsa-mir-5092, hsa-mir-499a, hsa-mir-6848, hsa-mir-4306, hsa-mir-4634, hsa-mir-4760,
hsa-mir-584, hsa-mir-7150, hsa-mir-6515, hsa-mir-591, hsa-mir-3610, hsa-mir-3064, hsa-mir-4766, hsa-mir-6802, hsa-mir-4699, hsa-mir-635, hsa-mir-941-2, hsa-mir-1273a, hsa-mir-616, hsa-mir-628, hsa-mir-30b, hsa-mir-6864, hsa-mir-4779, hsa-mir-4745, hsa-mir-30a, hsa-mir-3179-1, hsa-mir-644a, hsa-mir-5692b, hsa-mir-4479, hsa-mir-3177, hsa-mir-34c,
hsa-mir-198, hsa-mir-3140, hsa-mir-6804, hsa-mir-6769a, hsa-mir-6868, hsa-mir-6785, hsa-mir-4504, hsa-mir-4259, hsa-mir-6859-3, hsa-mir-152, hsa-mir-6819, hsa-mir-658, hsa-mir-183, hsa-mir-6809, hsa-mir-6806, hsa-mir-551b, hsa-mir-6874, hsa-mir-5588, hsa-mir-586, hsa-mir-301a, hsa-mir-6502, hsa-mir-3115, hsa-mir-5187, hsa-mir-6875, hsa-mir-125a,
hsa-mir-3163, hsa-mir-4506, hsa-mir-203a, hsa-mir-4485, hsa-mir-6793, hsa-mir-614, hsa-mir-155, hsa-mir-3171, hsa-mir-7705, hsa-mir-550a-1, hsa-mir-6833, hsa-mir-4512, hsa-mir-1302-5, hsa-mir-5001, hsa-mir-6770-1, hsa-mir-3942, hsa-mir-4727, hsa-mir-6798, hsa-mir-553, hsa-mir-486-1, hsa-mir-6816, hsa-mir-4774, hsa-mir-4651, hsa-mir-7113, hsa-mir-6811,
hsa-mir-580, hsa-mir-6814, hsa-mir-3173, hsa-mir-6759, hsa-mir-4728, hsa-mir-6749, hsa-mir-6743, hsa-mir-4735, hsa-mir-643, hsa-mir-4756, hsa-mir-4315-2, hsa-mir-3127, hsa-mir-6786, hsa-mir-550a-2, hsa-mir-3176, hsa-mir-577, hsa-mir-576, hsa-mir-3938, hsa-mir-3940, hsa-mir-6862-1, hsa-mir-548d-1, hsa-mir-623, hsa-mir-4655, hsa-mir-6825, hsa-mir-550b-2,
hsa-mir-3199-2, hsa-mir-6810, hsa-mir-6878, hsa-mir-454, hsa-mir-218-2, hsa-mir-637, hsa-mir-153-1, hsa-mir-4263, hsa-mir-4639, hsa-mir-6509, hsa-mir-6826, hsa-let-7f-1, hsa-mir-6866, hsa-mir-6799, hsa-mir-365b, hsa-mir-4724, hsa-mir-6836, hsa-mir-3122, hsa-mir-99b, hsa-mir-6781, hsa-mir-588, hsa-mir-6741, hsa-mir-636, hsa-mir-6739, hsa-mir-6125,
hsa-mir-574, hsa-mir-941-4, hsa-mir-3198-2, hsa-mir-922, hsa-mir-5010, hsa-mir-6511b-2, hsa-mir-185, hsa-mir-4469, hsa-mir-6791, hsa-mir-484, hsa-mir-625, hsa-mir-6508, hsa-mir-6889, hsa-let-7e, hsa-mir-663a, hsa-mir-1539, hsa-mir-937, hsa-mir-151a, hsa-mir-340, hsa-mir-3153, hsa-mir-7976, hsa-mir-30c-2, hsa-mir-4729, hsa-mir-6778, hsa-mir-3939,
hsa-mir-6774, hsa-mir-21, hsa-mir-3179-4, hsa-mir-613, hsa-mir-6803, hsa-mir-3909, hsa-mir-378g, hsa-mir-6750, hsa-mir-562, hsa-mir-6747, hsa-mir-1302-11, hsa-mir-193a, hsa-mir-5047, hsa-mir-4653, hsa-mir-8085, hsa-mir-5695, hsa-mir-1258, hsa-mir-4511, hsa-mir-4755, hsa-mir-326, hsa-mir-2909, hsa-mir-6762, hsa-mir-3151, hsa-mir-1244-1, hsa-mir-182,
hsa-mir-6818, hsa-mir-621, hsa-mir-4422, hsa-mir-1343, hsa-mir-4721, hsa-mir-2278, hsa-mir-7706, hsa-mir-593, hsa-mir-4453, hsa-mir-489, hsa-mir-3616, hsa-mir-3618, hsa-mir-4317, hsa-mir-3620, hsa-mir-647, hsa-mir-1236, hsa-mir-6853, hsa-mir-7851, hsa-mir-6847, hsa-mir-548bb, hsa-mir-4744, hsa-mir-578, hsa-mir-590, hsa-mir-4428, hsa-mir-4706,
hsa-mir-5587, hsa-mir-6844, hsa-mir-4800, hsa-mir-6817, hsa-mir-8077, hsa-mir-1914, hsa-mir-4796, hsa-mir-3192
